Disease: retinitis pigmentosa 4
Species: Rattus norvegicus
Database: Rat Genome Database disease ontology annotations
Description: A retinitis pigmentosa that has material basis in mutation in the RHO gene on chromosome 3q22.
Identifier: DOID:0110372
Synonyms: rhodopsin-related retinitis pigmentosa; RP4
Parent terms: is a autosomal dominant disease; is a autosomal recessive disease; is a retinitis pigmentosa
Evidence codes: ISO sequence orthology; ISS sequence or structural similarity

Genes annotated directly (1):
- Rho (rhodopsin): ISO from CTD; ISO from OMIM; ISO from ClinVar PMID:10051572; 1 more
